positive regulation of interleukin-5 production (GO:0032754)
Homo sapiens, miEAA, GO Annotations indirect mature

microRNAs (116):
hsa-miR-1-3p, hsa-miR-103a-3p, hsa-miR-10b-5p, hsa-miR-1233-5p, hsa-miR-1249-5p, hsa-miR-125a-5p, hsa-miR-1266-5p, hsa-miR-1273h-5p, hsa-miR-132-3p, hsa-miR-1321, hsa-miR-1324, hsa-miR-138-5p, hsa-miR-139-5p, hsa-miR-142-5p, hsa-miR-15a-5p, hsa-miR-15b-5p, hsa-miR-16-5p, hsa-miR-18a-5p, hsa-miR-18b-5p, hsa-miR-194-3p, hsa-miR-195-5p, hsa-miR-199a-5p, hsa-miR-19b-3p, hsa-miR-200c-3p, hsa-miR-211-3p,
hsa-miR-218-5p, hsa-miR-24-3p, hsa-miR-25-5p, hsa-miR-27a-3p, hsa-miR-299-5p, hsa-miR-29b-3p, hsa-miR-302f, hsa-miR-30b-3p, hsa-miR-31-3p, hsa-miR-3120-3p, hsa-miR-3136-5p, hsa-miR-3148, hsa-miR-335-5p, hsa-miR-340-5p, hsa-miR-3611, hsa-miR-3646, hsa-miR-3689a-3p, hsa-miR-3689b-3p, hsa-miR-3689c, hsa-miR-3714, hsa-miR-3925-3p, hsa-miR-3943, hsa-miR-424-3p, hsa-miR-424-5p, hsa-miR-4266,
hsa-miR-4270, hsa-miR-4271, hsa-miR-4282, hsa-miR-4323, hsa-miR-4325, hsa-miR-4422, hsa-miR-4439, hsa-miR-4441, hsa-miR-4457, hsa-miR-4502, hsa-miR-4510, hsa-miR-4513, hsa-miR-4518, hsa-miR-4668-5p, hsa-miR-4682, hsa-miR-4725-3p, hsa-miR-4735-3p, hsa-miR-4739, hsa-miR-4747-5p, hsa-miR-4756-5p, hsa-miR-4760-3p, hsa-miR-497-5p, hsa-miR-515-5p, hsa-miR-5196-5p, hsa-miR-519e-5p,
hsa-miR-548ac, hsa-miR-548bb-3p, hsa-miR-548d-3p, hsa-miR-548h-3p, hsa-miR-548z, hsa-miR-5590-3p, hsa-miR-5699-5p, hsa-miR-605-3p, hsa-miR-6080, hsa-miR-6127, hsa-miR-6129, hsa-miR-6130, hsa-miR-6133, hsa-miR-615-3p, hsa-miR-642a-3p, hsa-miR-642b-3p, hsa-miR-652-5p, hsa-miR-6732-3p, hsa-miR-6754-5p, hsa-miR-6769a-3p, hsa-miR-6778-5p, hsa-miR-6779-5p, hsa-miR-6780a-5p, hsa-miR-6780b-5p, hsa-miR-6783-5p,
hsa-miR-6793-3p, hsa-miR-6797-5p, hsa-miR-6799-5p, hsa-miR-6808-5p, hsa-miR-6835-3p, hsa-miR-6838-5p, hsa-miR-6855-3p, hsa-miR-6857-3p, hsa-miR-6888-5p, hsa-miR-6893-5p, hsa-miR-7-5p, hsa-miR-7106-5p, hsa-miR-7158-3p, hsa-miR-766-3p, hsa-miR-92a-3p, hsa-miR-940
